# response to salt stress (GO:0009651)

Organism: Mus musculus
Source: miEAA, GO Annotations indirect mature

microRNAs (23):
- mmu-miR-106a-5p
- mmu-miR-106b-5p
- mmu-miR-1264-3p
- mmu-miR-138-5p
- mmu-miR-17-5p
- mmu-miR-1897-5p
- mmu-miR-20a-5p
- mmu-miR-20b-5p
- mmu-miR-23a-3p
- mmu-miR-27a-3p
- mmu-miR-381-3p
- mmu-miR-3969
- mmu-miR-466d-5p
- mmu-miR-466i-5p
- mmu-miR-466k
- mmu-miR-466l-5p
- mmu-miR-467a-5p
- mmu-miR-5101
- mmu-miR-5126
- mmu-miR-539-3p
- mmu-miR-669f-3p
- mmu-miR-7a-5p
- mmu-miR-93-5p
